Organism: Drosophila melanogaster
Source: Gene Ontology annotations
Aspect: biological process
Evidence codes: IMP mutant phenotype

Genes annotated directly (3):
- pot (papillote): involved in, IMP PMID:15657084
- pio (piopio): involved in, IMP PMID:15657084
- dpy (dumpy): involved in, IMP PMID:15657084

GO term: chitin-based cuticle attachment to epithelium
Attaching of a chitin-containing cuticle to the epithelium underlying it. An example of this process is found in Drosophila melanogaster.
Identifier: GO:0040005
Parent terms: is a molting cycle process; part of molting cycle, chitin-based cuticle
